monocarboxylic acid transmembrane transporter activity
Macaca mulatta, Gene Ontology annotations

Enables the transfer of monocarboxylic acids from one side of a membrane to the other. A monocarboxylic acid is an organic acid with one COOH group.

Identifier: GO:0008028
Parent terms: is a carboxylic acid transmembrane transporter activity
Child terms with annotated genes: creatine transmembrane transporter activity (3); lactate transmembrane transporter activity (6); uronic acid transmembrane transporter activity (1); biotin transmembrane transporter activity (3); pantothenate transmembrane transporter activity (1); fatty acid transmembrane transporter activity (16); pyruvate transmembrane transporter activity (5); phosphoenolpyruvate transmembrane transporter activity (1); nicotinate transmembrane transporter activity (2); monocarboxylate:sodium symporter activity (3); 5-aminolevulinic acid transmembrane transporter activity (1)
Aspect: molecular function
Evidence codes: IBA biological aspect of ancestor; IEA electronic annotation

Genes annotated directly (2):
- SLC16A5 (solute carrier family 16 member 5): enables, IBA; IEA
- SLC16A8 (solute carrier family 16 member 8): enables, IBA; IEA

Genes annotated directly: enables, IEA (5):
- SLC16A1 (solute carrier family 16 member 1)
- SLC16A3 (solute carrier family 16 member 3)
- SLC16A7 (solute carrier family 16 member 7)
- SLC6A11 (solute carrier family 6 member 11)
- SLC6A12 (solute carrier family 6 member 12)

Genes annotated directly: enables, IBA (6):
- SLC16A11 (solute carrier family 16 member 11)
- SLC16A13 (solute carrier family 16 member 13)
- SLC16A14 (solute carrier family 16 member 14)
- SLC16A4 (solute carrier family 16 member 4)
- SLC16A6 (solute carrier family 16 member 6)
- SLC16A9 (solute carrier family 16 member 9)

Further genes annotated to more specific terms (28):
ABCD1, ABCD2, ABCD3, ABCD4, ABCG2, CD36, FABP4, FABP5, MFSD2A, MPC1, MPC1L, MPC2, SLC16A12, SLC17A5, SLC22A13, SLC25A35, SLC27A1, SLC27A2, SLC27A4, SLC27A5, SLC27A6, SLC2A1, SLC43A3, SLC5A12, SLC5A6,
SLC5A8, SLC6A8, TSPO2
